# mannose to fructose-6-phosphate catabolic process

Organism: Macaca mulatta
Source: Gene Ontology annotations
Aspect: biological process
Evidence codes: IEA electronic annotation

The chemical reactions and pathways in which mannose, the aldohexose manno-hexose, is converted to fructose-6-phosphate.

Genes annotated directly (1):
- MPI (mannose phosphate isomerase): involved in, IEA

Identifier: GO:0061611
Synonyms: mannose metabolism to fructose-6-phosphate
Parent terms: is a fructose 6-phosphate metabolic process; is a mannose catabolic process
